# MP_VENTRICULAR_SEPTAL_DEFECT

Organism: Mus musculus
Source: MSigDB 2026.2.Mm, Mammalian Phenotype Ontology

abnormal communications between the two lower chambers of the heart, including such defects in the perimembranous, inlet, outlet (infundibular), central muscular, marginal muscular, or apical muscular regions

Members (259):
Dnm2, Cfap53, Jarid2, Col4a2, Rpgrip1l, Pitx2, Fes, Trappc10, Ap2b1, Psme4, Nsd2, Cep290, Foxc2, Slc5a7, Anks6, Sox4, Sh3pxd2a, Lefty1, Ssr2, Dock1, Sox11, Cplane1, Casz1, Tfap2a, Zbtb14,
Ep300, Ntf3, Pbx1, Cited2, Cc2d2a, Flna, Lama5, Zfpm2, Kif7, Pdgfrb, Glyr1, Hectd1, Atg16l1, Rxra, Smarcd3, Baz1b, Mmachc, Sos1, Cxcr4, Pds5a, Gbe1, Rere, Pdgfra, Actn2, Zswim8,
Rnf4, Nkx2-5, H13, Nipbl, Tulp4, Sall4, Hic2, Vcan, Morc2a, Acvr2b, Dnai1, Tll1, Tbx3, Pkd1, Mosmo, Fgf15, Daam1, Smad7, Pcsk5, Baiap2, Dnah11, 4933434E20Rik, Kdm1a, Edn1, Hoxa1,
Gata4, Hhex, Jag1, Pcsk6, Zic3, Cmip, Fgfr2, Qrich1, Nprl3, Dnah5, Nos3, Ywhae, Ptpn11, Setd5, Ntrk3, Lrp2, Wdr11, Robo1, Dhx35, Sptbn1, Tcf7l2, Vangl2, Brd2, Daw1, Plagl1,
Fgfrl1, Tgfb2, Hey2, Prickle1, Sinhcaf, Smad6, Mmp21, Gja5, Adamts3, Adam19, Foxj1, Nxn, Drc1, Nf1, Rala, Dnaaf4, Zmynd11, Cert1, Ppp2r5c, Nr1d2, Trp53bp2, Mapk7, Crkl, Tbx1, Bmpr2,
Tab1, Cyp26b1, Fkbp1a, Tbx5, Sufu, Ackr3, Klf3, Nfatc1, Zic2, Adamts6, Pepd, Ephb4, Ccn1, Traf6, Dctn5, Smarca4, Tent5c, Crim1, Plxnd1, Dhrs3, Psph, Bmp4, Meis1, Prrc2b, Ednra,
Evl, Cybb, Ccdc39, Shroom3, Tctn2, Myh10, B9d2, Gas2l2, Arid2, Ate1, Ift88, Ripply3, Cbx6, Ece1, Pds5b, Ift25, Ror2, Arid1a, Cxcl12, Foxp1, Xirp2, Rfx3, Gpc3, Rpl5, Plvap,
Bicra, Sema3c, Aip, Otud7b, Trip11, Srsf10, Crebbp, Zfp366, Jun, Carm1, Adcy9, Pierce1, Cyp51, Syt1, Gata3, Pogz, Slc7a7, Psen1, Ptk7, Ncor2, Foxc1, Dvl2, Slit3, Atp11a, Odad2,
B9d1, Mrtfb, Ehbp1l1, Cir1, Ccp110, Luzp1, Phc1, Bmp10, Mir1a-2, Mybphl, Fbln1, Slit2, Lin28a, Capza2, Rbpms, Cers1, Xpnpep1, Heg1, Mgrn1, Actn4, Kat6a, Cntrl, Cog6, Chd7, Jmjd6,
Arhgap29, Pax9, Pigv, Chtop, Otud6b, Sirt1, Gbx2, Slc39a8, Gldc, Tgfbr3, Bicc1, Npat, Dand5, Chd4, Ltbp1, Mecom, Megf8, Nat8f5, Pax3, Pkd2, Atp2a2, Smg9, Wdfy3, Vegfa, Aldh1a2,
Adam17, Kctd15, Cfc1, Fendrr, Pcnt, Pnn, Matr3, Ddx3x, Fras1

Exact source: MP:0010402
